Organism: Homo sapiens
Source: ChEA3 tissue library, endocrine glands
Content: genes co-expressed with the factor in samples of this tissue

Co-expressed genes (300):
ADAM32, AC006994.1, FBXO15, AP000857.2, TNRC6B, RP11-289A15.1, VPS13D, MYO9A, YBX1P3, BLTP1, DOCK5, BIRC6, SMAD2, FER, CCNL2P1, NOPCHAP1, USP34, LIFR, LCLAT1, VPS13C, KIAA0825, HINT2P1, CFLAR, SZT2, RREB1,
AC069063.2, RP11-629O1.3, AC003989.3, AC003989.4, AC124312.1, TIGD1, CPLANE1, ARID1B, DMXL1, AKAP13, COX5BP3, RALGAPA1, MTND1P21, NFIA, MED13L, UBE2CP1, RP11-95P9.1, AC069063.1, AC019070.1, RPS26P21, AC117947.1, RP11-124L9.2, HMGN1P12, SETX, FAM204CP,
KMT2C, HTR1DP1, FCF1P5, PPP6R3, PHKBP2, DDHD1, WDFY3, RPL12P20, RPL13P4, RP11-680L20.1, HECTD4, CYP51A1P3, RP11-384A12.1, CTD-2339M3.1, AC005588.2, ALMS1, RP13-36G14.3, NF1, INTU, HIPK3, B4GALNT2, FKBP5, SHPRH, BNIP3P42, ERVW-1,
SYNE2, HERC1, RAPH1, HLA-DPB2, RP11-115P21.1, VPS13A, UTRN, OMG, RP11-749H20.3, RP11-277I20.2, MON2, SETBP1, INO80D, DDX10P1, ZNF471, RP4-809F4.1, NCOR1, UBR3, DDX18P5, FAT4, CCDC144A, WDR7, SLA, PRSS48, RP11-351O1.4,
ATP1B1P1, BRWD1, CFAP69, HECTD1, CLN5, PHB1P6, RP3-340B19.5, SNRPGP18, NBEAL1, MYCBP2, RP11-677M14.6, RP11-647O20.1, RP11-17E4.1, AC008280.1, RP11-528A10.2, N4BP2L2, HOOK3, PARM1, PATJ, NR3C2, BAZ2B, AMELX, CCDC7, RP11-767L7.2, PTPRS,
MTND4LP9, SPTLC3, KRT19P2, RAB11FIP1P1, CAPS2, AKR1B15, RANBP2, SMAD4, FRK, ZNF91, RP4-620E11.4, ZBTB16, RP11-795J1.2, RPL17P3, RP11-1J11.1, FCRL5, TNS1, SASH1, TULP4, PCM1, CHD6, SPG11, TAS2R43, CYP4Z2P, RP11-1007J8.1,
RP11-208G20.3, DNAH7, ARAP2, RPAP2, RP11-731D1.1, OR2AO1P, TFCP2L1, PIK3C2A, RP11-220I1.4, CHD9, RP11-477L16.2, AC093826.1, RALGAPA2, GARIN6, RP11-476C8.2, DENND4C, DUTP1, TMEM245, ACOT11, RP11-73M18.11, ERCC6, AIG1P1, VPS13B, AP000769.1, THADA,
MTND2P11, VENTXP6, RP11-231N9.1, N4BP2, TRIM2, RPL17P17, RP5-1100E15.4, USP9X, IRS1, TENM4, RABGAP1L, APOL4, ZNF37A, ANKRD20A19P, OR7A19P, RP11-1060J15.3, RP11-95J11.1, RP11-8L18.3, EFCAB6, EFHC1, MKRN5P, PTPRG, CAPN7, PHC3, STK33,
FGD6, HDAC1P2, RP11-420K10.1, RP11-114N19.5, RP11-712B9.6, MRTFB, LRP1B, RP11-613F22.6, GUSBP9, RP11-689E3.2, PIGFP2, KYNU, RP11-56H7.2, CDY4P, AC008072.1, PLA2R1, LPGAT1, ERCC6L2, CTC-470E21.1, RP11-299A16.1, CHCHD4P5, ZNF507, RP11-98J23.1, CDK13, KIAA1671,
RICTOR, RP11-812D23.1, TBL1XR1, TIMM9P2, CCT4P2, EVI5, SMG1P1, MDM4, BPTF, MDN1, SACK1B, AC114812.10, CCDC169, RP11-532F6.2, SNTB2, PTPN4, MACF1, ZNF460, DOCK1, SNED1, NDUFS5P1, ZNF859P, RP11-629O1.4, HERC2, PCDHGB9P,
TAS2R13, OTUD4P1, RP11-655B23.1, PREX2, RP11-164H5.1, UGGT2, RP11-320P11.1, RP11-801G16.2, UBN2, CTD-2553L13.7, RP11-9J18.1, CCDC122, KDM4C, ABLIM1, ULK4, TFPI, DICER1, AFF1, TRPS1, NEBL, ZNF280D, ATP6V1G1P4, RP11-311B14.1, APBB2, CIBAR2,
ATXN1, SMG1P3, ZNF652, RP11-117N2.2, RP11-342L8.2, RP11-632K20.7, MTRFR, RPL21P23, AP002962.1, ZYG11B, CEP350, OR2A3P, TMPRSS11CP, KIAA1328, RP11-123C21.1, AC007000.10, RPS17P13, RGPD5, OR2A2, PPP1R8P1, STARD13, RUFY3, USF3, TRMT9B, CLDN20

Transcription factor: ZBTB20 (zinc finger and BTB domain containing 20)
